# skeletal tuberculosis

Organism: Homo sapiens
Source: Harmonizome dataset DISEASES Text-mining Gene-Disease Association Evidence Scores
Set type: disease
Association: gene-disease associations from automated text-mining of biomedical literature
Measurement: association by text-mining

An extrapulmonary tuberculosis that results in formation of lesions located_in bone. (Human Disease Ontology, DOID_1639)

Genes (17):
- ESX1 (ESX homeobox 1)
- AMELY (amelogenin Y-linked)
- AMELX (amelogenin X-linked)
- SMUG1 (single-strand-selective monofunctional uracil-DNA glycosylase 1)
- NLRP3 (NLR family pyrin domain containing 3)
- CRP (C-reactive protein)
- F9 (coagulation factor IX)
- MRAP (melanocortin 2 receptor accessory protein)
- ACTB (actin beta)
- ACTG1 (actin gamma 1)
- ADA (adenosine deaminase)
- CP (ceruloplasmin)
- LARGE1 (LARGE xylosyl- and glucuronyltransferase 1)
- HP (haptoglobin)
- HPR (haptoglobin-related protein)
- MBNL1 (muscleblind like splicing regulator 1)
- LYZ (lysozyme)
